Organism: Mus musculus
Source: Alliance of Genome Resources curated wild-type expression (part 2 of 2)
Aspect: anatomical structure

Genes expressed here, continued:
- Lhx2: (TS24, immunohistochemistry) PMID:22115758; (TS22, RNA in situ) PMID:17953485; 3 more
- Lhx4 (LIM homeobox protein 4): (TS22, RNA in situ) PMID:14681479
- Lhx6: (TS22, RNA in situ) PMID:14681479
- Lhx9: (TS22, RNA in situ) PMID:14681479; (TS22, RNA in situ) PMID:17953485
- Lig1: (TS22, RNA in situ) PMID:14681479
- Lipg: (TS22, RNA in situ) PMID:14681479
- Llgl1: (TS22, RNA in situ) PMID:14681479
- Lmo1: (TS22, RNA in situ) PMID:14681479
- Lmo2: (TS22, RNA in situ) PMID:14681479
- Lpl: (TS22, RNA in situ) PMID:14681479
- Lrig1: (TS22, RNA in situ) PMID:14681479
- Lrp1: (TS23, RNA in situ) PMID:7514554
- Lrp5: (TS22, RNA in situ) PMID:14681479; (TS22, RNA in situ) PMID:17953485
- Lrp6: (TS22, RNA in situ) PMID:14681479
- Lrpap1: (TS23, RNA in situ) PMID:7514554
- Lsamp: (TS21, RNA in situ) PMID:39349721; (TS22, RNA in situ) PMID:14681479; 1 more
- Lss: (TS22, RNA in situ) PMID:14681479
- Lypd3: (TS26, immunohistochemistry) PMID:21339181; (TS23, immunohistochemistry) PMID:21339181; 4 more
- Lypla2: (TS22, RNA in situ) PMID:14681479
- Macrod2: (TS24, RNA in situ) PMID:17586838
- Macroh2a1: (TS22, RNA in situ) PMID:14681479
- Madcam1: (TS20, immunohistochemistry) PMID:12230506
- Mafg: (TS22, RNA in situ) PMID:14681479
- Mageh1: (TS22, RNA in situ) PMID:14681479
- Man1a: (TS22, RNA in situ) PMID:14681479
- Man1a2: (TS22, RNA in situ) PMID:14681479
- Man2b1: (TS22, RNA in situ) PMID:14681479
- Maoa: (TS22, RNA in situ) PMID:14681479
- Maob: (TS25, RNA in situ) PMID:12900932
- Map2k1: (TS24, RNA in situ) PMID:23239958; (TS22, RNA in situ) PMID:14681479
- Map2k2: (TS22, RNA in situ) PMID:14681479
- Map2k3: (TS22, RNA in situ) PMID:14681479
- Map2k4: (TS22, RNA in situ) PMID:14681479
- Map3k1: (TS23, knock-in reporter) PMID:12941696
- Map3k12: (TS25, RNA in situ) PMID:9010475; (TS23, RNA in situ) PMID:9010475; 1 more
- Map3k2: (TS22, RNA in situ) PMID:14681479
- Map3k5: (TS22, RNA in situ) PMID:14681479
- Map4k3 (mitogen-activated protein kinase kinase kinase kinase 3): (TS22, RNA in situ) PMID:14681479
- Map7: (TS26, RNA in situ) PMID:9745708
- Mapk1: (TS22, RNA in situ) PMID:14681479
- Mapk3: (TS22, RNA in situ) PMID:14681479
- Mapk6 (mitogen-activated protein kinase 6): (TS22, RNA in situ) PMID:14681479
- Mapk8ip2: (TS22, RNA in situ) PMID:14681479
- Mapkbp1: (TS22, RNA in situ) PMID:14681479
- Marcksl1: (TS22, RNA in situ) PMID:14681479
- Mars1: (TS22, RNA in situ) PMID:14681479
- Mboat1: (TS22, RNA in situ) PMID:14681479
- Mboat7: (TS22, RNA in situ) PMID:14681479
- Mc1r: (TS25, RNA in situ) PMID:29316344
- Mcm5: (TS22, RNA in situ) PMID:14681479
- Mcm7: (TS22, RNA in situ) PMID:14681479
- Mdh1: (TS22, RNA in situ) PMID:14681479
- Mdh2: (TS22, RNA in situ) PMID:14681479
- Mdk: (TS22, immunohistochemistry) PMID:7867507; (TS21, immunohistochemistry) PMID:7867507; 2 more
- Me2: (TS22, RNA in situ) PMID:14681479
- Me3: (TS22, RNA in situ) PMID:14681479
- Mecp2: (TS22, RNA in situ) PMID:14681479
- Med14 (mediator complex subunit 14): (TS22, RNA in situ) PMID:14681479
- Med15: (TS20, RNA in situ) PMID:11414760
- Meis2: (TS22, RNA in situ) PMID:14681479; (TS21, RNA in situ) PMID:9337137
- Melk: (TS22, RNA in situ) PMID:14681479
- Memo1: (TS22, RNA in situ) PMID:14681479
- Mgat2: (TS22, RNA in situ) PMID:14681479
- Mgat5: (TS22, RNA in situ) PMID:14681479
- Mgll: (TS22, RNA in situ) PMID:14681479
- Mgst1: (TS22, RNA in situ) PMID:14681479
- Mgst3 (microsomal glutathione S-transferase 3): (TS22, RNA in situ) PMID:14681479
- Mid2: (TS22, RNA in situ) PMID:14681479
- Mif: (TS22, RNA in situ) PMID:14681479
- Mir205: (TS22, knock-in reporter) PMID:24116130
- Mir370: (TS23, RNA in situ) PMID:23399934
- Mir484: (TS22, RNA in situ) PMID:27378146
- Mis18a: (TS22, RNA in situ) PMID:14681479
- Mki67: (TS22, RNA in situ) PMID:14681479
- Mknk1: (TS22, RNA in situ) PMID:14681479
- Mlxipl: (TS24, RNA in situ) PMID:11230181
- Mmp15: (TS22, RNA in situ) PMID:14681479
- Mmp17: (TS20, knock-in reporter) PMID:28926609; (TS22, knock-in reporter) PMID:28926609
- Msmo1 (methylsterol monoxygenase 1): (TS22, RNA in situ) PMID:14681479
- Msto1: (TS22, RNA in situ) PMID:14681479
- Msx2: (TS22, RNA in situ) PMID:14681479
- mt-Atp6: (TS22, RNA in situ) PMID:14681479
- mt-Co3: (TS22, RNA in situ) PMID:14681479
- Mtap (methylthioadenosine phosphorylase): (TS22, RNA in situ) PMID:14681479
- Mtcl3: (TS22, RNA in situ) PMID:14681479
- Mtf2: (TS22, RNA in situ) PMID:14681479
- Mthfd1: (TS22, RNA in situ) PMID:14681479
- Mthfd1l: (TS22, RNA in situ) PMID:14681479
- Mthfd2: (TS22, RNA in situ) PMID:14681479
- Mthfs: (TS22, RNA in situ) PMID:14681479
- Mthfsl: (TS22, RNA in situ) PMID:14681479
- Mtmr1: (TS22, RNA in situ) PMID:14681479
- Mtmr3: (TS22, RNA in situ) PMID:14681479
- Mtmr6: (TS22, RNA in situ) PMID:14681479
- Mtmr7: (TS22, RNA in situ) PMID:14681479
- Mtpn: (TS22, RNA in situ) PMID:14681479
- Mupc: (TS22, RNA in situ) PMID:14681479
- Mvk: (TS22, RNA in situ) PMID:14681479
- Mxd1: (TS26, RNA in situ) PMID:7896882; (TS22, RNA in situ) PMID:14681479
- Myb: (TS22, RNA in situ) PMID:14681479
- Mybbp1a: (TS22, RNA in situ) PMID:14681479
- Mybl2: (TS23, RNA in situ) PMID:8808690
- Myc: (TS24, RNA in situ) PMID:2031852; (TS22, RNA in situ) PMID:2031852
- Mycn (Mycn proto-oncogene, bHLH transcription factor): (TS26, RNA in situ) PMID:2031852; (TS24, RNA in situ) PMID:2031852; 1 more
- Mylip: (TS22, RNA in situ) PMID:14681479
- Myo7a: (TS23, immunohistochemistry) PMID:9278160; (TS24, RNA in situ) PMID:9278160; 7 more
- Naa50: (TS22, RNA in situ) PMID:14681479
- Naip1: (TS24, RNA in situ) PMID:11930148
- Nampt: (TS22, RNA in situ) PMID:14681479
- Nars1: (TS22, RNA in situ) PMID:14681479
- Ncf1: (TS22, RNA in situ) PMID:14681479
- Ncor1: (TS22, RNA in situ) PMID:14681479
- Ndel1: (TS22, RNA in situ) PMID:14681479
- Ndn: (TS22, RNA in situ) PMID:14681479
- Ndrg1 (N-myc downstream regulated gene 1): (TS20, RNA in situ) PMID:10581191
- Ndrg2: (TS25, immunohistochemistry) PMID:16520977; (TS22, RNA in situ) PMID:14681479
- Ndst1: (TS22, RNA in situ) PMID:14681479
- Ndufa10: (TS22, RNA in situ) PMID:14681479
- Ndufa12: (TS22, RNA in situ) PMID:14681479
- Ndufab1: (TS22, RNA in situ) PMID:14681479
- Ndufb10: (TS22, RNA in situ) PMID:14681479
- Ndufb8: (TS22, RNA in situ) PMID:14681479
- Ndufs1: (TS22, RNA in situ) PMID:14681479
- Ndufs2: (TS22, RNA in situ) PMID:14681479
- Ndufs3: (TS22, RNA in situ) PMID:14681479
- Ndufs5 (NADH:ubiquinone oxidoreductase core subunit S5): (TS22, RNA in situ) PMID:14681479
- Ndufs7: (TS22, RNA in situ) PMID:14681479
- Nectin4 (nectin cell adhesion molecule 4): (TS21, RNA in situ) PMID:20691405
- Nefm: (TS25, immunohistochemistry) PMID:9828086
- Negr1: (TS21, RNA in situ) PMID:39349721; (TS22, RNA in situ) PMID:14681479; 1 more
- Nek6: (TS22, RNA in situ) PMID:14681479
- Nek7 (NIMA (never in mitosis gene a)-related expressed kinase 7): (TS22, RNA in situ) PMID:14681479
- Neo1: (TS22, RNA in situ) PMID:14681479
- Neurog1: (TS22, RNA in situ) PMID:17953485; (TS22, RNA in situ) PMID:14681479
- Nf2: (TS22, RNA in situ) PMID:14681479
- Nfe2l2: (TS22, RNA in situ) PMID:14681479
- Nfib: (TS22, RNA in situ) PMID:14681479
- Nfix: (TS22, RNA in situ) PMID:14681479
- Nfkb1: (TS22, RNA in situ) PMID:14681479
- Nfkbia: (TS24, RNA in situ) PMID:23239958
- Nfs1: (TS22, RNA in situ) PMID:14681479
- Ngfr: (TS22, RNA in situ) PMID:14681479
- Nhlh1: (TS26, knock-in reporter) PMID:17004922
- Nhs: (TS24, RNA in situ) PMID:14564667
- Nid2 (nidogen 2): (TS22, immunohistochemistry) PMID:36007682
- Nkx2-1: (TS22, RNA in situ) PMID:14681479
- Nkx2-4: (TS22, RNA in situ) PMID:14681479
- Nme1: (TS22, RNA in situ) PMID:14681479; (TS26, RNA in situ) PMID:10452942
- Nme2: (TS22, RNA in situ) PMID:14681479
- Nme7: (TS22, RNA in situ) PMID:14681479
- Nos1: (TS22, RNA in situ) PMID:14681479
- Notch1: (TS21, immunohistochemistry) PMID:17685488; (TS24, RNA in situ) PMID:1764995
- Notch3: (TS22, RNA in situ) PMID:14681479
- Npepps: (TS22, RNA in situ) PMID:14681479
- Nr1d2: (TS22, RNA in situ) PMID:14681479
- Nr2c2: (TS24, RNA in situ) PMID:9593676
- Nr2f1: (TS24, RNA in situ) PMID:7708064
- Nr2f2: (TS22, RNA in situ) PMID:14681479; (TS24, RNA in situ) PMID:7708064
- Nr2f6: (TS22, RNA in situ) PMID:14681479
- Nr3c1: (TS22, RNA in situ) PMID:8071426
- Nr4a2: (TS22, RNA in situ) PMID:14681479
- Nrcam: (TS22, RNA in situ) PMID:14681479
- Nrip1: (TS22, RNA in situ) PMID:14681479
- Nrtn: (TS22, RNA in situ) PMID:14681479
- Nsd2: (TS22, RNA in situ) PMID:14681479
- Nsdhl: (TS22, RNA in situ) PMID:14681479
- Nsf: (TS22, RNA in situ) PMID:14681479
- Nt5c2: (TS22, RNA in situ) PMID:14681479
- Ntf3 (neurotrophin 3): (TS22, RNA in situ) PMID:14681479
- Ntmt1: (TS21, RNA in situ) PMID:39349721
- Ntmt2: (TS21, RNA in situ) PMID:39349721
- Ntn1: (TS21, RNA in situ) PMID:12351186
- Nudc: (TS22, RNA in situ) PMID:14681479
- Nudt21: (TS22, RNA in situ) PMID:14681479
- Nudt5 (nudix hydrolase 5): (TS22, RNA in situ) PMID:14681479
- Nuf2: (TS22, RNA in situ) PMID:14681479
- Oat: (TS22, RNA in situ) PMID:14681479
- Ocln: (TS22, RNA in situ) PMID:14681479
- Odc1: (TS22, RNA in situ) PMID:14681479
- Ofd1: (TS24, RNA in situ) PMID:11179005; (TS22, RNA in situ) PMID:11179005
- Ogdh: (TS22, RNA in situ) PMID:14681479
- Ogt: (TS22, RNA in situ) PMID:14681479
- Opcml: (TS21, RNA in situ) PMID:39349721
- Os9: (TS22, RNA in situ) PMID:14681479
- Otx1: (TS23, RNA in situ) PMID:7779685; (TS22, RNA in situ) PMID:17953485; 1 more
- Otx2: (TS22, RNA in situ) PMID:14681479
- P2rx3: (TS22, immunohistochemistry) PMID:12351197
- P3h4 (prolyl 3-hydroxylase family member 4 (non-enzymatic)): (TS22, RNA in situ) PMID:14681479
- Pafah1b1: (TS22, RNA in situ) PMID:14681479
- Pafah1b2: (TS22, RNA in situ) PMID:14681479
- Pak4: (TS22, RNA in situ) PMID:14681479
- Pank1: (TS22, RNA in situ) PMID:14681479
- Pank3: (TS22, RNA in situ) PMID:14681479
- Papola: (TS22, RNA in situ) PMID:14681479
- Parva: (TS22, RNA in situ) PMID:14681479
- Patz1: (TS22, RNA in situ) PMID:14681479
- Pax6: (TS24, immunohistochemistry) PMID:22811268; (TS26, immunohistochemistry) PMID:22811268
- Pax7: (TS22, RNA in situ) PMID:17953485; (TS22, RNA in situ) PMID:14681479
- Paxbp1: (TS22, RNA in situ) PMID:14681479
- Pbk: (TS22, RNA in situ) PMID:14681479
- Pbx1: (TS24, immunohistochemistry) PMID:11118899; (TS22, immunohistochemistry) PMID:11118899
- Pcbp3: (TS22, RNA in situ) PMID:14681479
- Pcdh15: (TS24, RNA in situ) PMID:11429292
- Pcdha: (TS22, RNA in situ) PMID:14681479
- Pcdhg: (TS22, RNA in situ) PMID:14681479
- Pck2: (TS22, RNA in situ) PMID:14681479
- Pclaf: (TS20, RNA in situ) PMID:16815099
- Pcyox1: (TS22, RNA in situ) PMID:14681479
- Pcyt2: (TS22, RNA in situ) PMID:14681479
- Pdcd1lg2: (TS26, immunohistochemistry) PMID:23090063
- Pde1a: (TS22, RNA in situ) PMID:14681479
- Pde3a: (TS22, RNA in situ) PMID:14681479
- Pde3b: (TS22, RNA in situ) PMID:14681479
- Pde4a: (TS22, RNA in situ) PMID:14681479
- Pde4d: (TS22, RNA in situ) PMID:14681479
- Pde4dip: (TS22, RNA in situ) PMID:14681479
- Pde5a: (TS22, RNA in situ) PMID:14681479
- Pde6d: (TS22, RNA in situ) PMID:14681479
- Pde7a: (TS22, RNA in situ) PMID:14681479
- Pdgfra: (TS22, RNA in situ) PMID:14681479
- Pdhb: (TS22, RNA in situ) PMID:14681479
- Pdk1: (TS22, RNA in situ) PMID:14681479
- Pdk3: (TS22, RNA in situ) PMID:14681479
- Pds5a: (TS22, RNA in situ) PMID:14681479
- Penk: (TS22, RNA in situ) PMID:14681479
- Pex14 (peroxisomal biogenesis factor 14): (TS22, RNA in situ) PMID:14681479
- Pfas: (TS22, RNA in situ) PMID:14681479
- Pfkfb2: (TS22, RNA in situ) PMID:14681479
- Pfkfb3: (TS22, RNA in situ) PMID:14681479
- Pfkl: (TS22, RNA in situ) PMID:14681479
- Pfkp: (TS22, RNA in situ) PMID:14681479
- Pgam1: (TS22, RNA in situ) PMID:17626619; (TS22, RNA in situ) PMID:14681479
- Pgam2: (TS22, RNA in situ) PMID:14681479
- Pgk1: (TS22, RNA in situ) PMID:14681479
- Pgrmc1: (TS22, RNA in situ) PMID:14681479
- Phf8: (TS24, RNA in situ) PMID:16199551
- Phgdh: (TS22, RNA in situ) PMID:14681479
- Phpt1: (TS22, RNA in situ) PMID:14681479
- Pi4k2a (phosphatidylinositol 4-kinase type 2 alpha): (TS22, RNA in situ) PMID:14681479
- Pias4 (protein inhibitor of activated STAT 4): (TS23, RNA in situ) PMID:10854042
- Pigk: (TS22, RNA in situ) PMID:14681479
- Pik3r1: (TS22, RNA in situ) PMID:14681479
- Pik3r3 (phosphoinositide-3-kinase regulatory subunit 3): (TS22, RNA in situ) PMID:14681479
- Pimreg: (TS22, RNA in situ) PMID:19383357; (TS21, RNA in situ) PMID:19383357
- Pip5k1a: (TS22, RNA in situ) PMID:14681479
- Pip5kl1: (TS22, RNA in situ) PMID:14681479
- Pkia (protein kinase inhibitor, alpha): (TS22, RNA in situ) PMID:14681479
- Pklr: (TS22, RNA in situ) PMID:14681479
- Pkm: (TS22, RNA in situ) PMID:14681479
- Pla2g12a: (TS22, RNA in situ) PMID:14681479
- Pla2g2f: (TS22, RNA in situ) PMID:14681479
- Pla2g4a (phospholipase A2, group IVA (cytosolic, calcium-dependent)): (TS22, RNA in situ) PMID:14681479
- Pla2g4e: (TS22, RNA in situ) PMID:14681479
- Pla2g7: (TS22, RNA in situ) PMID:14681479
- Plau: (TS22, RNA in situ) PMID:14681479
- Plcb1: (TS22, RNA in situ) PMID:14681479
- Plcb3: (TS22, RNA in situ) PMID:14681479
- Plcd3: (TS22, RNA in situ) PMID:14681479
- Plcg1: (TS22, RNA in situ) PMID:14681479
- Plch2: (TS22, RNA in situ) PMID:14681479
- Plcl2: (TS22, RNA in situ) PMID:14681479
- Pld1: (TS22, RNA in situ) PMID:14681479
- Plk1: (TS22, RNA in situ) PMID:14681479
- Plk2: (TS22, RNA in situ) PMID:14681479
- Plod1: (TS22, RNA in situ) PMID:14681479
- Plod2: (TS22, RNA in situ) PMID:14681479
- Plp1: (TS22, RNA in situ) PMID:14681479
- Plpp1: (TS22, RNA in situ) PMID:14681479
- Plpp3: (TS21, knock-in reporter) PMID:19123136
- Plxna3 (plexin A3): (TS22, RNA in situ) PMID:14681479
- Plxnb1: (TS22, RNA in situ) PMID:14681479
- Plxnb2: (TS22, RNA in situ) PMID:14681479
- Pmel: (TS22, RNA in situ) PMID:14681479
- Pnp: (TS22, RNA in situ) PMID:14681479
- Pnrc1: (TS22, RNA in situ) PMID:14681479
- Pofut2 (protein O-fucosyltransferase 2): (TS22, RNA in situ) PMID:14681479
- Pola2: (TS22, RNA in situ) PMID:14681479
- Pold1: (TS22, RNA in situ) PMID:14681479
- Pold3: (TS22, RNA in situ) PMID:14681479
- Pole4: (TS22, RNA in situ) PMID:14681479
- Polr1a: (TS22, RNA in situ) PMID:14681479
- Polr1b: (TS22, RNA in situ) PMID:14681479
- Polr2a: (TS22, RNA in situ) PMID:14681479
- Polr2b: (TS22, RNA in situ) PMID:14681479
- Polr2g: (TS22, RNA in situ) PMID:14681479
- Polr2h: (TS22, RNA in situ) PMID:14681479
- Polr2i: (TS22, RNA in situ) PMID:14681479
- Polr2j: (TS22, RNA in situ) PMID:14681479
- Polr2l: (TS22, RNA in situ) PMID:14681479
- Polr3e: (TS22, RNA in situ) PMID:14681479
- Polr3f: (TS22, RNA in situ) PMID:14681479
- Polr3h: (TS22, RNA in situ) PMID:14681479
- Por: (TS22, RNA in situ) PMID:14681479
- Pou3f4: (TS22, RNA in situ) PMID:14681479; (TS22, RNA in situ) PMID:17953485
- Ppa1: (TS22, RNA in situ) PMID:14681479
- Ppox: (TS22, RNA in situ) PMID:14681479
- Ppt1: (TS22, RNA in situ) PMID:14681479
- Prc1: (TS22, RNA in situ) PMID:14681479
- Prdx1: (TS22, RNA in situ) PMID:14681479
- Prdx3: (TS22, RNA in situ) PMID:14681479
- Prim1: (TS22, RNA in situ) PMID:14681479
- Prim2: (TS22, RNA in situ) PMID:14681479
- Prkaca: (TS22, RNA in situ) PMID:14681479
- Prkar1b: (TS22, RNA in situ) PMID:14681479
- Prkcz: (TS22, RNA in situ) PMID:14681479
- Prkd3: (TS22, RNA in situ) PMID:14681479
- Prmt2: (TS22, RNA in situ) PMID:14681479
- Prpf40a: (TS22, RNA in situ) PMID:14681479
- Prrx1: (TS22, RNA in situ) PMID:14681479
- Prrx2 (paired related homeobox 2): (TS22, RNA in situ) PMID:14681479
- Psap: (TS22, RNA in situ) PMID:14681479
- Psat1: (TS22, RNA in situ) PMID:14681479
- Psmc3: (TS22, RNA in situ) PMID:14681479
- Psph (phosphoserine phosphatase): (TS22, RNA in situ) PMID:14681479
- Ptbp2: (TS22, RNA in situ) PMID:14681479
- Ptch1: (TS21, RNA in situ) PMID:8595881
- Ptch2: (TS22, RNA in situ) PMID:34979374; (TS22, immunohistochemistry) PMID:34979374; 1 more
- Ptdss1 (phosphatidylserine synthase 1): (TS22, RNA in situ) PMID:14681479
- Ptgds: (TS22, RNA in situ) PMID:14681479
- Ptges (prostaglandin E synthase): (TS22, RNA in situ) PMID:14681479
- Ptges2: (TS22, RNA in situ) PMID:14681479
- Pthlh: (TS21, knock-in reporter) PMID:16355280
- Ptn: (TS22, immunohistochemistry) PMID:7867507; (TS24, immunohistochemistry) PMID:7867507
- Ptprd: (TS22, RNA in situ) PMID:14681479
- Ptprg: (TS22, knock-in reporter) PMID:16782895
- Ptprk (protein tyrosine phosphatase receptor type K): (TS22, RNA in situ) PMID:9510027
- Ptpru: (TS22, RNA in situ) PMID:14681479; (TS24, RNA in situ) PMID:9510027
- Qars1: (TS22, RNA in situ) PMID:14681479
- Qpct: (TS22, RNA in situ) PMID:14681479; (TS23, RNA in situ) PMID:26447138
- Rad21 (RAD21 cohesin complex component): (TS22, RNA in situ) PMID:14681479
- Rad54b (RAD54 homolog B (S. cerevisiae)): (TS22, RNA in situ) PMID:14681479
- Rara: (TS22, RNA in situ) PMID:14681479
- Rars1: (TS22, RNA in situ) PMID:14681479
- Rb1: (TS27, RNA in situ) PMID:22300525
- Rbm4: (TS22, RNA in situ) PMID:14681479
- Rcan1: (TS22, RNA in situ) PMID:14681479
- Rdh10: (TS26, RNA in situ) PMID:18399539
- Reln: (TS22, RNA in situ) PMID:14681479
- Rfx7: (TS22, RNA in situ) PMID:14681479
- Rian: (TS20, RNA in situ) PMID:19194500
- Rnaset2a: (TS22, RNA in situ) PMID:14681479
- Rnaset2b: (TS22, RNA in situ) PMID:14681479
- Rnf11: (TS22, RNA in situ) PMID:14681479
- Rnf149: (TS22, RNA in situ) PMID:14681479
- Robo1 (roundabout guidance receptor 1): (TS23, RNA in situ) PMID:10433822
- Rora: (TS22, RNA in situ) PMID:14681479; (TS22, RNA in situ) PMID:17953485
- Rpe: (TS22, RNA in situ) PMID:14681479
- Rpn1: (TS22, RNA in situ) PMID:14681479
- Rpn2: (TS22, RNA in situ) PMID:14681479
- Rpp14: (TS22, RNA in situ) PMID:14681479
- Rpp25: (TS22, RNA in situ) PMID:14681479
- Rrm1 (ribonucleotide reductase M1): (TS22, RNA in situ) PMID:14681479
- Rrm2: (TS22, RNA in situ) PMID:14681479
- Rrm2b: (TS22, RNA in situ) PMID:14681479
- Rtn2: (TS22, RNA in situ) PMID:14681479
- Runx1: (TS20, RNA in situ) PMID:7647375; (TS22, RNA in situ) PMID:7647375; 3 more
- Runx1t1: (TS22, RNA in situ) PMID:14681479
- Runx2: (TS26, RNA in situ) PMID:9182763; (TS22, RNA in situ) PMID:14681479
- Runx3: (TS22, RNA in situ) PMID:14681479
- Rwdd2b: (TS22, RNA in situ) PMID:10729227; (TS20, RNA in situ) PMID:10729227
- Rxrg: (TS22, RNA in situ) PMID:14681479
- Ryk (receptor-like tyrosine kinase): (TS22, RNA in situ) PMID:14681479
- S100a10 (S100 calcium binding protein A10 (calpactin)): (TS22, RNA in situ) PMID:14681479
- S100b: (TS22, RNA in situ) PMID:14681479
- Sars2: (TS22, RNA in situ) PMID:14681479
- Sat1: (TS22, RNA in situ) PMID:14681479
- Satb1: (TS22, RNA in situ) PMID:14681479
- Sbk1 (SH3-binding kinase 1): (TS22, RNA in situ) PMID:14681479
- Scaf4: (TS22, RNA in situ) PMID:14681479
- Scd1: (TS22, RNA in situ) PMID:14681479
- Scd2 (stearoyl-Coenzyme A desaturase 2): (TS22, RNA in situ) PMID:14681479
- Scrib (scribbled planar cell polarity): (TS23, RNA in situ) PMID:12499390
- Sdc1: (TS21, immunohistochemistry) PMID:7867507; (TS21, immunohistochemistry) PMID:19427408; 1 more
- Sdc2: (TS28, immunohistochemistry) PMID:16989989
- Sdc3: (TS28, immunohistochemistry) PMID:16989989
- Sdc4: (TS28, immunohistochemistry) PMID:16989989; (TS28, knock-in reporter) PMID:16989989
- Sdha: (TS22, RNA in situ) PMID:14681479
- Sdhb: (TS22, RNA in situ) PMID:14681479
- Sdhc: (TS22, RNA in situ) PMID:14681479
- Sdhd: (TS22, RNA in situ) PMID:14681479
- Sec11a: (TS22, RNA in situ) PMID:14681479
- Sem1: (TS22, RNA in situ) PMID:14681479
- Sema3a: (TS22, RNA in situ) PMID:14681479
- Sema3c: (TS22, RNA in situ) PMID:14681479
- Sema5a: (TS22, RNA in situ) PMID:14681479
- Sephs2: (TS22, RNA in situ) PMID:14681479
- Septin5: (TS22, RNA in situ) PMID:14681479
- Septin7: (TS22, RNA in situ) PMID:14681479
- Septin9: (TS20, RNA in situ) PMID:12039034
- Serpinf1: (TS22, RNA in situ) PMID:14681479
- Setd1a: (TS22, RNA in situ) PMID:14681479
- Setd5: (TS22, RNA in situ) PMID:14681479
- Setd7: (TS22, RNA in situ) PMID:14681479
- Setmar: (TS22, RNA in situ) PMID:14681479
- Sfn: (TS22, RNA in situ) PMID:14681479
- Sgk3: (TS22, RNA in situ) PMID:14681479
- Shc4: (TS25, immunohistochemistry) PMID:21117147; (TS26, RNA in situ) PMID:21117147
- Shh: (TS23, RNA in situ) PMID:11780064; (TS20, RNA in situ) PMID:9510020; 4 more
- Siah1b: (TS22, RNA in situ) PMID:14681479
- Sik1: (TS22, RNA in situ) PMID:14681479
- Six5: (TS22, RNA in situ) PMID:14681479
- Skil: (TS24, RNA in situ) PMID:8834472
- Slc13a1: (TS22, RNA in situ) PMID:14681479
- Slc16a1: (TS22, RNA in situ) PMID:14681479
- Slc16a6: (TS22, RNA in situ) PMID:14681479
- Slc16a7: (TS22, RNA in situ) PMID:14681479
- Slc19a1: (TS22, RNA in situ) PMID:14681479
- Slc22a17: (TS22, RNA in situ) PMID:14681479
- Slc25a3: (TS22, RNA in situ) PMID:14681479
- Slc26a7: (TS22, RNA in situ) PMID:14681479
- Slc27a1: (TS22, RNA in situ) PMID:14681479
- Slc27a3 (solute carrier family 27 (fatty acid transporter), member 3): (TS22, RNA in situ) PMID:14681479
- Slc27a6: (TS22, RNA in situ) PMID:14681479
- Slc2a4: (TS23, immunohistochemistry) PMID:10965149
- Slc30a1: (TS22, RNA in situ) PMID:14681479
- Slc38a10: (TS22, RNA in situ) PMID:14681479
- Slc38a7: (TS22, RNA in situ) PMID:14681479
- Slc39a1: (TS22, RNA in situ) PMID:14681479
- Slc39a4: (TS22, RNA in situ) PMID:14681479
- Slc5a3 (solute carrier family 5 (inositol transporters), member 3): (TS22, RNA in situ) PMID:14681479
- Slc7a8: (TS24, RNA in situ) PMID:10610726
- Slco2a1: (TS22, RNA in situ) PMID:14681479
- Slco4c1: (TS22, RNA in situ) PMID:14681479
- Slit2: (TS22, RNA in situ) PMID:14681479; (TS23, RNA in situ) PMID:10433822
- Smad1: (TS22, RNA in situ) PMID:14681479
- Smad5: (TS22, RNA in situ) PMID:14681479
- Smarca4: (TS22, RNA in situ) PMID:14681479
- Smc1a: (TS22, RNA in situ) PMID:14681479
- Smc2: (TS22, RNA in situ) PMID:14681479
- Smc3: (TS22, RNA in situ) PMID:14681479
- Smc4: (TS22, RNA in situ) PMID:14681479
- Smim11: (TS22, RNA in situ) PMID:14681479
- Smoc2: (TS26, knock-in reporter) PMID:32908163
- Smpd1: (TS22, RNA in situ) PMID:14681479
- Smpx: (TS22, RNA in situ) PMID:14681479
- Snhg8: (TS22, RNA in situ) PMID:14681479
- Snw1: (TS22, RNA in situ) PMID:14681479
- Sod1: (TS22, RNA in situ) PMID:14681479
- Son: (TS22, RNA in situ) PMID:14681479
- Sox11 (SRY (sex determining region Y)-box 11): (TS21, RNA in situ) PMID:9337129; (TS22, RNA in situ) PMID:14681479; 1 more
- Sox13: (TS22, knock-in reporter) PMID:30638933
- Sox18: (TS23, RNA in situ) PMID:10742113; (TS22, RNA in situ) PMID:10742113; 1 more
- Sox2: (TS22, RNA in situ) PMID:14681479
- Sox4: (TS22, RNA in situ) PMID:14681479
- Sox5: (TS22, RNA in situ) PMID:14681479
- Sox9 (SRY (sex determining region Y)-box 9): (TS22, RNA in situ) PMID:14681479
- Spag5: (TS24, RNA in situ) PMID:23351521; (TS22, RNA in situ) PMID:14681479; 2 more
- Sparc: (TS27, RNA in situ) PMID:2440898
- Spast: (TS22, RNA in situ) PMID:14681479
- Spcs1: (TS22, RNA in situ) PMID:14681479
- Spcs2: (TS22, RNA in situ) PMID:14681479
- Spdef: (TS22, RNA in situ) PMID:14681479
- Sphk2: (TS22, RNA in situ) PMID:14681479
- Sprr1a: (TS22, RNA in situ) PMID:14681479
- Spry1: (TS22, RNA in situ) PMID:11731251
- Spry2: (TS22, RNA in situ) PMID:11731251
- Spry4: (TS22, RNA in situ) PMID:11731251
- Sptlc2: (TS22, RNA in situ) PMID:14681479
- Sptlc3: (TS22, RNA in situ) PMID:14681479
- Srebf1: (TS22, RNA in situ) PMID:14681479
- Srgap3: (TS22, RNA in situ) PMID:14681479
- Srm: (TS22, RNA in situ) PMID:14681479
- Srpk1: (TS22, RNA in situ) PMID:14681479
- St3gal1 (ST3 beta-galactoside alpha-2,3-sialyltransferase 1): (TS22, RNA in situ) PMID:14681479
- St3gal4: (TS22, RNA in situ) PMID:14681479
- St6gal1: (TS22, RNA in situ) PMID:14681479
- St6galnac4: (TS22, RNA in situ) PMID:14681479
- Stag1: (TS22, RNA in situ) PMID:14681479
- Stil: (TS22, RNA in situ) PMID:14681479
- Stk25: (TS22, RNA in situ) PMID:14681479
- Stk26: (TS22, RNA in situ) PMID:14681479
- Stk38: (TS22, RNA in situ) PMID:14681479
- Stmn3: (TS22, RNA in situ) PMID:14681479
- Sucla2: (TS22, RNA in situ) PMID:14681479
- Suclg1: (TS22, RNA in situ) PMID:14681479
- Suclg2 (succinate-Coenzyme A ligase, GDP-forming, beta subunit): (TS22, RNA in situ) PMID:14681479
- Sult2b1: (TS22, RNA in situ) PMID:14681479
- Suox: (TS22, RNA in situ) PMID:14681479
- Supt16: (TS22, RNA in situ) PMID:14681479
- Suv39h1: (TS22, RNA in situ) PMID:14681479
- Suv39h2: (TS22, RNA in situ) PMID:14681479
- Syncrip: (TS22, RNA in situ) PMID:14681479
- Syne2: (TS22, RNA in situ) PMID:14681479
- Syt11: (TS22, RNA in situ) PMID:14681479
- Syt13: (TS22, RNA in situ) PMID:14681479
- Syt2: (TS22, RNA in situ) PMID:14681479
- Syt7: (TS22, RNA in situ) PMID:14681479
- Tab2: (TS22, RNA in situ) PMID:14681479
- Tacc3: (TS25, RNA in situ) PMID:11025203
- Taf1d: (TS22, RNA in situ) PMID:14681479
- Tars1 (threonyl-tRNA synthetase 1): (TS22, RNA in situ) PMID:14681479
- Tbk1: (TS22, RNA in situ) PMID:14681479
- Tbx22: (TS25, RNA in situ) PMID:12374769
- Tcf12: (TS22, RNA in situ) PMID:14681479
- Tcf4: (TS22, RNA in situ) PMID:14681479
- Tcf7: (TS22, RNA in situ) PMID:14681479
- Tcf7l2 (transcription factor 7 like 2, T cell specific, HMG box): (TS22, RNA in situ) PMID:14681479; (TS22, RNA in situ) PMID:17953485
- Tdg (thymine DNA glycosylase): (TS26, RNA in situ) PMID:9794235
- Tecpr1: (TS22, RNA in situ) PMID:17953485
- Tecr: (TS22, RNA in situ) PMID:14681479
- Tenm1: (TS22, RNA in situ) PMID:14681479
- Tenm2: (TS22, RNA in situ) PMID:14681479; (TS22, RNA in situ) PMID:17953485
- Tert (telomerase reverse transcriptase): (TS20, RNA in situ) PMID:9724727
- Tesk2: (TS22, RNA in situ) PMID:14681479
- Tfdp1: (TS26, RNA in situ) PMID:9000141
- Tgds: (TS22, RNA in situ) PMID:14681479
- Tgfb1: (TS25, immunohistochemistry) PMID:1955457
- Tgfbr1: (TS22, RNA in situ) PMID:14681479; (TS22, immunohistochemistry) PMID:9879710; 2 more
- Tgfbr2: (TS24, immunohistochemistry) PMID:9879710; (TS22, immunohistochemistry) PMID:9879710; 1 more
- Tgif2: (TS22, RNA in situ) PMID:14681479
- Thbd: (TS26, immunohistochemistry) PMID:28306049; (TS25, immunohistochemistry) PMID:28306049; 2 more
- Tkt (transketolase): (TS22, RNA in situ) PMID:14681479
- Tle1: (TS22, RNA in situ) PMID:14681479
- Tle2: (TS22, RNA in situ) PMID:14681479
- Tle3: (TS24, RNA in situ) PMID:8989517; (TS22, RNA in situ) PMID:14681479
- Tmeff1: (TS22, RNA in situ) PMID:14681479
- Tmem131l: (TS22, RNA in situ) PMID:14681479; (TS22, RNA in situ) PMID:17953485
- Tmem132a: (TS22, RNA in situ) PMID:35690356
- Tmem176b: (TS22, RNA in situ) PMID:14681479
- Tmem50b: (TS22, RNA in situ) PMID:14681479
- Tmod3: (TS22, RNA in situ) PMID:14681479
- Tmpo: (TS22, RNA in situ) PMID:14681479
- Tnni3: (TS22, RNA in situ) PMID:14681479
- Tnrc6a: (TS22, RNA in situ) PMID:14681479
- Tomm70a: (TS22, RNA in situ) PMID:14681479
- Top2a: (TS22, RNA in situ) PMID:14681479
- Tpbg: (TS21, immunohistochemistry) PMID:15977177; (TS23, immunohistochemistry) PMID:15977177; 1 more
- Tpi1: (TS22, RNA in situ) PMID:14681479
- Traf4: (TS22, RNA in situ) PMID:14681479
- Trappc10: (TS22, RNA in situ) PMID:14681479
- Trib2: (TS22, RNA in situ) PMID:14681479
- Trim25: (TS22, RNA in situ) PMID:14681479
- Trip13: (TS22, RNA in situ) PMID:14681479
- Trit1: (TS22, RNA in situ) PMID:14681479
- Trp53bp2: (TS22, RNA in situ) PMID:14681479
- Trp53inp1: (TS22, RNA in situ) PMID:14681479
- Trps1: (TS22, RNA in situ) PMID:18713754; (TS21, RNA in situ) PMID:18054290; 1 more
- Tsc22d1: (TS22, RNA in situ) PMID:14681479
- Tspo: (TS22, RNA in situ) PMID:14681479
- Ttc3: (TS22, RNA in situ) PMID:14681479
- Tubb4a: (TS22, RNA in situ) PMID:14681479
- Twf1: (TS22, RNA in situ) PMID:14681479
- Txnip: (TS22, RNA in situ) PMID:14681479
- Txnrd1: (TS22, RNA in situ) PMID:14681479
- Tyms: (TS22, RNA in situ) PMID:14681479
- Ube2g2: (TS22, RNA in situ) PMID:14681479
- Ube2k (ubiquitin-conjugating enzyme E2K): (TS22, RNA in situ) PMID:14681479
- Ube3b: (TS22, RNA in situ) PMID:14681479
- Ube3c: (TS22, RNA in situ) PMID:14681479
- Ube4b: (TS22, RNA in situ) PMID:14681479
- Ubr4 (ubiquitin protein ligase E3 component n-recognin 4): (TS22, RNA in situ) PMID:14681479
- Uchl1: (TS22, RNA in situ) PMID:14681479
- Uck2 (uridine-cytidine kinase 2): (TS22, RNA in situ) PMID:14681479
- Ucp2: (TS22, RNA in situ) PMID:14681479
- Ufd1 (ubiquitin recognition factor in ER-associated degradation 1): (TS20, RNA in situ) PMID:10024240
- Ugdh: (TS22, RNA in situ) PMID:14681479
- Ugt1a10: (TS22, RNA in situ) PMID:14681479
- Ugt1a6a (UDP glucuronosyltransferase 1 family, polypeptide A6A): (TS22, RNA in situ) PMID:14681479
- Ugt1a6b (UDP glucuronosyltransferase 1 family, polypeptide A6B): (TS22, RNA in situ) PMID:14681479
- Unc5a: (TS20, RNA in situ) PMID:12351186
- Unc5b: (TS21, RNA in situ) PMID:12351186
- Uox: (TS22, RNA in situ) PMID:14681479
- Uqcr10: (TS22, RNA in situ) PMID:14681479
- Uqcr11: (TS22, RNA in situ) PMID:14681479
- Uqcrb: (TS22, RNA in situ) PMID:14681479
- Uqcrc1 (ubiquinol-cytochrome c reductase core protein 1): (TS22, RNA in situ) PMID:14681479
- Uqcrc2: (TS22, RNA in situ) PMID:14681479
- Uqcrh: (TS22, RNA in situ) PMID:14681479
- Uqcrq: (TS22, RNA in situ) PMID:14681479
- Urod: (TS22, RNA in situ) PMID:14681479
- Usp16: (TS22, RNA in situ) PMID:14681479
- Utrn: (TS20, RNA in situ) PMID:7731967
- Vangl2: (TS23, RNA in situ) PMID:12499390; (TS24, immunohistochemistry) PMID:16962386
- Vdac2: (TS22, RNA in situ) PMID:14681479
- Vdr: (TS22, RNA in situ) PMID:14681479
- Vim: (TS22, RNA in situ) PMID:14681479
- Vsnl1: (TS25, immunohistochemistry) PMID:22138150
- Wif1: (TS22, RNA in situ) PMID:14681479
- Wnk1: (TS22, RNA in situ) PMID:14681479
- Wnt10a: (TS22, RNA in situ) PMID:14681479
- Wnt10b: (TS20, RNA in situ) PMID:7547479; (TS22, RNA in situ) PMID:14681479
- Wnt11: (TS22, RNA in situ) PMID:14681479
- Wnt4: (TS22, RNA in situ) PMID:14681479
- Wnt6: (TS22, RNA in situ) PMID:14681479
- Wnt8a: (TS22, RNA in situ) PMID:14681479
- Wnt9b: (TS24, RNA in situ) PMID:12573259
- Xbp1: (TS22, RNA in situ) PMID:7693055; (TS26, RNA in situ) PMID:7693055; 1 more
- Xpo1: (TS22, RNA in situ) PMID:14681479
- Xylt2: (TS22, RNA in situ) PMID:14681479
- Yars1: (TS22, RNA in situ) PMID:14681479
- Yars2: (TS22, RNA in situ) PMID:14681479
- Ywhae: (TS22, RNA in situ) PMID:14681479; (TS21, RNA in situ) PMID:7750640
- Ywhag: (TS22, RNA in situ) PMID:14681479
- Ywhah: (TS22, RNA in situ) PMID:14681479
- Zeb2: (TS22, RNA in situ) PMID:14681479
- Zfand5: (TS22, RNA in situ) PMID:14681479
- Zfp354c: (TS24, immunohistochemistry) PMID:12070276
- Zfp423: (TS22, RNA in situ) PMID:17953485; (TS22, RNA in situ) PMID:14681479
- Zfp503: (TS22, RNA in situ) PMID:14681479
- Zfp932: (TS22, RNA in situ) PMID:21177534
- Zhx3 (zinc fingers and homeoboxes 3): (TS22, RNA in situ) PMID:14681479

Structure: vibrissa follicle
Identifier: EMAPA:26720
Synonyms: sinus hair follicle
Parent terms: is a hair follicle; part of vibrissa
